Organism: Gallus gallus
Source: miEAA, GO Annotations indirect mature

microRNAs (1):
gga-miR-221-3p

microRNA set: ubiquitin-like protein conjugating enzyme binding (GO:0044390)
